# nuclear pore localization (GO:0051664)

Organism: Homo sapiens
Source: miEAA, GO Annotations indirect mature

microRNAs (375):
hsa-let-7a-2-3p, hsa-let-7a-5p, hsa-let-7c-3p, hsa-let-7e-5p, hsa-let-7g-3p, hsa-miR-1-3p, hsa-miR-101-3p, hsa-miR-10b-3p, hsa-miR-1179, hsa-miR-1197, hsa-miR-1205, hsa-miR-122-5p, hsa-miR-1224-5p, hsa-miR-124-3p, hsa-miR-1246, hsa-miR-1248, hsa-miR-1256, hsa-miR-125a-3p, hsa-miR-125b-5p, hsa-miR-1260a, hsa-miR-1260b, hsa-miR-1264, hsa-miR-1269a, hsa-miR-1269b, hsa-miR-128-3p,
hsa-miR-1288-3p, hsa-miR-1295b-3p, hsa-miR-1296-3p, hsa-miR-1298-5p, hsa-miR-1301-3p, hsa-miR-1304-5p, hsa-miR-130a-3p, hsa-miR-130a-5p, hsa-miR-130b-3p, hsa-miR-132-3p, hsa-miR-1321, hsa-miR-1343-3p, hsa-miR-138-2-3p, hsa-miR-140-5p, hsa-miR-143-3p, hsa-miR-144-3p, hsa-miR-145-3p, hsa-miR-145-5p, hsa-miR-1468-3p, hsa-miR-148a-3p, hsa-miR-148b-3p, hsa-miR-149-3p, hsa-miR-149-5p, hsa-miR-151a-3p, hsa-miR-152-3p,
hsa-miR-153-3p, hsa-miR-154-5p, hsa-miR-15a-3p, hsa-miR-181b-5p, hsa-miR-188-3p, hsa-miR-18a-3p, hsa-miR-18a-5p, hsa-miR-190a-3p, hsa-miR-1914-3p, hsa-miR-192-3p, hsa-miR-192-5p, hsa-miR-193b-3p, hsa-miR-194-5p, hsa-miR-19a-3p, hsa-miR-19b-3p, hsa-miR-200b-3p, hsa-miR-200c-3p, hsa-miR-202-5p, hsa-miR-205-5p, hsa-miR-20a-3p, hsa-miR-212-3p, hsa-miR-215-5p, hsa-miR-217-5p, hsa-miR-218-5p, hsa-miR-222-3p,
hsa-miR-224-3p, hsa-miR-23a-3p, hsa-miR-23b-3p, hsa-miR-23c, hsa-miR-24-3p, hsa-miR-2467-5p, hsa-miR-2681-5p, hsa-miR-26b-5p, hsa-miR-27a-3p, hsa-miR-27a-5p, hsa-miR-27b-3p, hsa-miR-296-3p, hsa-miR-29b-2-5p, hsa-miR-301a-3p, hsa-miR-301b-3p, hsa-miR-3065-3p, hsa-miR-3074-5p, hsa-miR-30a-3p, hsa-miR-30a-5p, hsa-miR-30d-3p, hsa-miR-30e-3p, hsa-miR-31-3p, hsa-miR-3123, hsa-miR-3135b, hsa-miR-3150b-3p,
hsa-miR-3153, hsa-miR-3156-3p, hsa-miR-3158-3p, hsa-miR-3163, hsa-miR-3179, hsa-miR-3180-5p, hsa-miR-3184-3p, hsa-miR-3184-5p, hsa-miR-3185, hsa-miR-3188, hsa-miR-3192-3p, hsa-miR-3198, hsa-miR-32-5p, hsa-miR-320a-3p, hsa-miR-320e, hsa-miR-337-3p, hsa-miR-338-3p, hsa-miR-33a-3p, hsa-miR-340-5p, hsa-miR-342-5p, hsa-miR-34a-5p, hsa-miR-3606-3p, hsa-miR-3613-3p, hsa-miR-3613-5p, hsa-miR-3622a-5p,
hsa-miR-3646, hsa-miR-3652, hsa-miR-3659, hsa-miR-3662, hsa-miR-3666, hsa-miR-3667-5p, hsa-miR-370-3p, hsa-miR-373-3p, hsa-miR-378a-3p, hsa-miR-378b, hsa-miR-378c, hsa-miR-378d, hsa-miR-378e, hsa-miR-378f, hsa-miR-378g, hsa-miR-378h, hsa-miR-378i, hsa-miR-379-3p, hsa-miR-3915, hsa-miR-3919, hsa-miR-3927-3p, hsa-miR-3928-3p, hsa-miR-3934-5p, hsa-miR-3937, hsa-miR-3941,
hsa-miR-3973, hsa-miR-3975, hsa-miR-411-3p, hsa-miR-421, hsa-miR-422a, hsa-miR-423-5p, hsa-miR-4263, hsa-miR-4270, hsa-miR-4276, hsa-miR-4282, hsa-miR-429, hsa-miR-4295, hsa-miR-4297, hsa-miR-4301, hsa-miR-4309, hsa-miR-4310, hsa-miR-4316, hsa-miR-4322, hsa-miR-4423-3p, hsa-miR-4430, hsa-miR-4433b-3p, hsa-miR-4436b-3p, hsa-miR-4437, hsa-miR-4441, hsa-miR-4444,
hsa-miR-4463, hsa-miR-4467, hsa-miR-448, hsa-miR-4480, hsa-miR-4481, hsa-miR-4482-3p, hsa-miR-4487, hsa-miR-4499, hsa-miR-449c-3p, hsa-miR-450a-1-3p, hsa-miR-4515, hsa-miR-4520-5p, hsa-miR-4529-5p, hsa-miR-454-3p, hsa-miR-4632-5p, hsa-miR-4645-5p, hsa-miR-4650-3p, hsa-miR-4650-5p, hsa-miR-4651, hsa-miR-4654, hsa-miR-466, hsa-miR-4660, hsa-miR-4664-5p, hsa-miR-4668-3p, hsa-miR-4668-5p,
hsa-miR-4671-5p, hsa-miR-4672, hsa-miR-4673, hsa-miR-4674, hsa-miR-4689, hsa-miR-4694-3p, hsa-miR-4698, hsa-miR-4699-3p, hsa-miR-4704-3p, hsa-miR-4708-5p, hsa-miR-4709-3p, hsa-miR-4710, hsa-miR-4724-5p, hsa-miR-4727-3p, hsa-miR-4728-5p, hsa-miR-4738-5p, hsa-miR-4739, hsa-miR-4740-5p, hsa-miR-4745-5p, hsa-miR-4747-5p, hsa-miR-4753-5p, hsa-miR-4755-3p, hsa-miR-4756-5p, hsa-miR-4761-5p, hsa-miR-4762-3p,
hsa-miR-4766-5p, hsa-miR-4769-5p, hsa-miR-4770, hsa-miR-4773, hsa-miR-4776-3p, hsa-miR-4778-5p, hsa-miR-4781-5p, hsa-miR-4784, hsa-miR-4795-5p, hsa-miR-484, hsa-miR-485-5p, hsa-miR-490-3p, hsa-miR-493-3p, hsa-miR-493-5p, hsa-miR-5004-5p, hsa-miR-5006-5p, hsa-miR-5008-3p, hsa-miR-5011-5p, hsa-miR-504-3p, hsa-miR-5047, hsa-miR-506-3p, hsa-miR-5089-5p, hsa-miR-5090, hsa-miR-511-3p, hsa-miR-513a-3p,
hsa-miR-513b-5p, hsa-miR-513c-3p, hsa-miR-5186, hsa-miR-5191, hsa-miR-5194, hsa-miR-5195-3p, hsa-miR-5196-5p, hsa-miR-520d-5p, hsa-miR-520g-3p, hsa-miR-520h, hsa-miR-522-3p, hsa-miR-524-5p, hsa-miR-544b, hsa-miR-545-3p, hsa-miR-548aj-5p, hsa-miR-548aw, hsa-miR-548c-3p, hsa-miR-548e-5p, hsa-miR-548f-5p, hsa-miR-548g-5p, hsa-miR-548x-5p, hsa-miR-551b-5p, hsa-miR-5581-5p, hsa-miR-5582-5p, hsa-miR-561-3p,
hsa-miR-564, hsa-miR-577, hsa-miR-583, hsa-miR-600, hsa-miR-604, hsa-miR-6077, hsa-miR-6079, hsa-miR-608, hsa-miR-6083, hsa-miR-6085, hsa-miR-6088, hsa-miR-610, hsa-miR-6132, hsa-miR-615-3p, hsa-miR-636, hsa-miR-645, hsa-miR-647, hsa-miR-649, hsa-miR-6504-3p, hsa-miR-651-3p, hsa-miR-6511b-5p, hsa-miR-6512-3p, hsa-miR-6516-5p, hsa-miR-656-3p, hsa-miR-656-5p,
hsa-miR-6720-5p, hsa-miR-6721-5p, hsa-miR-6733-5p, hsa-miR-6734-5p, hsa-miR-6735-5p, hsa-miR-6737-3p, hsa-miR-6737-5p, hsa-miR-6738-5p, hsa-miR-6739-5p, hsa-miR-6742-3p, hsa-miR-6742-5p, hsa-miR-6747-5p, hsa-miR-6752-5p, hsa-miR-6754-5p, hsa-miR-6756-5p, hsa-miR-6757-5p, hsa-miR-6762-3p, hsa-miR-6766-5p, hsa-miR-6768-5p, hsa-miR-6775-5p, hsa-miR-6778-3p, hsa-miR-6783-3p, hsa-miR-6785-5p, hsa-miR-6786-3p, hsa-miR-6807-3p,
hsa-miR-6811-5p, hsa-miR-6812-5p, hsa-miR-6813-5p, hsa-miR-6819-5p, hsa-miR-6821-5p, hsa-miR-6831-5p, hsa-miR-6835-3p, hsa-miR-6836-5p, hsa-miR-6842-5p, hsa-miR-6852-5p, hsa-miR-6853-5p, hsa-miR-6857-3p, hsa-miR-6858-5p, hsa-miR-6873-5p, hsa-miR-6879-5p, hsa-miR-6882-3p, hsa-miR-6883-5p, hsa-miR-6884-5p, hsa-miR-6886-5p, hsa-miR-6889-3p, hsa-miR-6890-3p, hsa-miR-6893-3p, hsa-miR-6894-5p, hsa-miR-7-5p, hsa-miR-7110-5p,
hsa-miR-7154-3p, hsa-miR-7156-3p, hsa-miR-7157-3p, hsa-miR-7157-5p, hsa-miR-7159-3p, hsa-miR-744-5p, hsa-miR-764, hsa-miR-765, hsa-miR-766-5p, hsa-miR-7702, hsa-miR-7843-5p, hsa-miR-7855-5p, hsa-miR-8055, hsa-miR-8063, hsa-miR-8069, hsa-miR-8086, hsa-miR-877-3p, hsa-miR-885-3p, hsa-miR-889-3p, hsa-miR-9-5p, hsa-miR-92a-3p, hsa-miR-92b-3p, hsa-miR-935, hsa-miR-939-3p, hsa-miR-944
